A2-type glycerophospholipase activity
Bos taurus, Gene Ontology annotations

A glycerophospholipase activity that cleaves the fatty acid attached to the sn-2 position of the glycerol group of a glycerophospholipid. Substrates include phosphatidylcholine, phosphatidylethanolamine, choline plasmalogen and phosphatides.

Identifier: GO:0004623
Synonyms: phospholipase A2 activity
Parent terms: is a glycerophospholipase activity; is a carboxylic ester hydrolase activity
Aspect: molecular function
Evidence codes: EXP inferred from experiment; IBA biological aspect of ancestor; IDA direct assay; IEA electronic annotation; ISS sequence or structural similarity

Genes annotated directly (7):
- A0A3Q1MI16: enables, IBA
- PLA2G15 (phospholipase A2 group XV): enables, IDA PMID:9525960; IEA; IBA
- PLA2G16 (phospholipase A2, group XVI): enables, IBA
- PLA2G3 (phospholipase A2 group III): enables, IEA; ISS
- PLA2G7 (phospholipase A2 group VII): enables, ISS
- PNPLA2 (patatin like phospholipase domain containing 2): enables, IEA; ISS
- PRDX6 (peroxiredoxin 6): enables, EXP PMID:9787801; IEA; ISS

Genes annotated directly: enables, IEA (16):
- PLAAT1 (phospholipase A and acyltransferase 1)
- LOC100297709 (patatin-like phospholipase domain containing 3)
- PLA2G2F (phospholipase A2 group IIF)
- A0ABI0P1I9
- PROCA1 (protein interacting with cyclin A1)
- LOC521383 (phospholipase A2, group IIA (platelets, synovial fluid))
- PNPLA8 (patatin like phospholipase domain containing 8)
- PLA2G4E (phospholipase A2 group IVE)
- LOC613966 (group 10 secretory phospholipase A2)
- PLA2G12B (phospholipase A2 group XIIB)
- PLB1 (phospholipase B1)
- CASP6 (caspase 6)
- PLA2G2C (phospholipase A2 group IIC)
- PNPLA3 (patatin like domain 3, 1-acylglycerol-3-phosphate O-acyltransferase)
- PLA2G2D4 (calcium-dependent phospholipase A2 PLA2G2D4)
- LOC112443425 (group IID secretory phospholipase A2-like)

Genes annotated directly: enables, IEA; ISS; IBA (4):
PLA2G4A, PLA2G1B, LOC507201, ABHD3

Genes annotated directly: enables, IEA; IBA (9):
LOC615045, OC90, PLA2G2D3, PLA2G2E, PLA2G4B, PLA2G4D, PLA2G4F, PLA2G5, PLA2G6
